Compound: Saracatinib
Species: Homo sapiens
Database: DSigDB
Evidence: Therapeutic Target Database

Inhibitor (11):
ABL1, ABL2, CDK2, EGFR, KIT, LCK, MAP2K1, MAP2K2, PDGFRA, SRC, YES1

Multitarget (3):
ABL2 ABL1 SRC

Drug s (3):
- ABL1 (ABL proto-oncogene 1, non-receptor tyrosine kinase)
- ABL2 (ABL proto-oncogene 2, non-receptor tyrosine kinase)
- SRC (SRC proto-oncogene, non-receptor tyrosine kinase)
